# GO0034695 response to prostaglandin e stimulus

Organism: Mus musculus
Source: miEAA, miRWalk GO mature

microRNAs (4):
- mmu-let-7b-5p
- mmu-miR-181a-5p
- mmu-miR-340-5p
- mmu-miR-9-5p
